Organism: Mus musculus
Source: Mouse Genome Informatics, Mammalian Phenotype annotations of single-gene genotypes

Genes whose perturbation gives this phenotype (5):
- Chrd (chordin): Chrd<tm1Emdr>/Chrd<tm1Emdr> PMID:12810603
- Eya1 (EYA transcriptional coactivator and phosphatase 1): Eya1<tm1Rilm>/Eya1<tm1Rilm> PMID:10471511; Eya1<tm1Rilm>/Eya1<tm1Rilm> PMID:18678597
- Foxi3 (forkhead box I3): Foxi3<tm1.2Akg>/Foxi3<tm1.2Akg> PMID:24650709
- Six1 (sine oculis-related homeobox 1): Six1<tm1Rsd>/Six1<tm1Rsd> PMID:14628042
- Tbx1 (T-box 1): Tbx1<tm1Bld>/Tbx1<tm1Bld> PMID:12913075

Phenotype: absent inner ear
absence of all components of the labyrinth, including the semicircular canals, vestibule and cochlea
Identifier: MP:0006285
Parent terms: is a abnormal inner ear morphology
